ZFAT (zinc finger and AT-hook domain containing)
Homo sapiens, ChEA3 tissue library, adipose

Content: genes co-expressed with the factor in samples of this tissue

Co-expressed genes (300):
SLC25A51 WDR77 BPHL KPNA6 MANEAL ELOA RCL1 FLVCR2 POLDIP2 CPT2 ZSCAN5A OVCA2 AK1 HEATR4 DESI1 RBFA MED8 MLEC DUS2 ZDHHC4 MOCS3 ZFTA DLGAP2 FAM86C1P COQ9
MIPEP MBLAC1 SULT1A2 ZNF629 DUSP19 IPO5P1 H2BP1 HAUS2 TANGO6 EAF1 H2BP2 TSTD3P CDYL2 TEN1 RP11-15H20.8 PHKG2 AMMECR1L LRRC37A15P NUDT7 DIS3L2 FAM187A SLC50A1 BRI3BP CH17-478G19.2 RIOX1
NARS2 KCNC2 RPS10P2 MLIP LONP2 RP11-345F18.1 RP11-27I1.4 ANKRD19P CCNQ MRPL46 SERGEF RP11-505K9.4 ALKBH6 SLC25A1P5 PRIM2 SORD2P CFAP20 NFATC3 OR7E38P ERCC8 UNC13B MKRN3 SYNJ2BP-COX16 RP11-113D6.10 RPL13AP6
ZC3H10 BANP SUV39H1 TMEM191C RP11-1221G12.2 HMGB1P35 GUSBP2 H2BC12 ACYP2 FHAD1 MPDU1 C16orf46 SNUPN FTCDNL1 MISFA ZNF174 RP11-1280N14.3 EMG1 ZNF544 MGAT2 RP1 RP11-346J10.2 MED27 RP11-458D21.5 HSD3B1
KDM8 RBM4B OGFOD2 TXNRD2 NUDT14 RCC1L UGT2B4 GCSHP5 KIF9 PARGP1 NMNAT1 CCDC183 MRPL36 CNTN2 MAPKBP1 CACFD1 AP5S1 SIL1 ADSL H1-12P RP11-1415C14.4 ARMC5 ORAI3 PHB1 ALG10
ABHD16A RP11-264F23.1 SNX18P26 IQCC RP11-43F13.1 SRA1 GRHPR RP1-302G2.5 OPLAH ZC3HC1 PPP3CC CHFR IGHE CSNK1G1 RPS6KB2 PARG MCRIP2 C6orf47 UBOX5 ADAT1 RPL23AP53 SLC25A52 RP11-381O7.3 KCTD21 EXO5
ZNF839 LRRC8B MRPS2 SVIL2P SERTAD4BP CLPB ZNF154 RPS11P6 RP11-407P15.1 SMIM10L2B VMA12 NDUFV2P1 GJA9 RP11-231C14.6 RP11-515E23.1 TINCR DFFA CHST4 KLHL18 NUPR2 CSPG4P10 CSPG4P11 AP1B1 RAB3A MRAP
FKBP4 FBXL22 RP11-574E24.3 TOMM40 UCHL3 ATG9B ZRANB1 TDH MDP1 ZNF543 THTPA LRRC74BNL RP11-1277A3.2 RP11-74C1.2 CENPN ADAM21 ARK2N GPR162 GPR158 UBXN8 ZNF831 TIMM23B NKX6-2 RP11-98J23.2 POLR1E
FAM86DP KRT18P31 OR7E14P LIAT1 ATG101 RP11-274B21.13 WASHC2EP CTD-2547E10.6 BRD3OS IFT70A LRRC37A6P RNF185 RP11-104G3.2 FAM182B RP11-467J12.4 TPTE2P5 SMIM2 AC093642.5 PKD2L2 ACOT6 RRN3P2 SRP54-AS1 AC092798.2 ZNF79 TMEM191B
H3P4 BCR MRPL35 ST3GAL1P1 NOL12 PRRT3 RPL23AP18 BEND3P3 EIF2B2 HCAR3 AC005779.2 AC129778.2 PGP ZKSCAN7 BMS1P7 BMS1P4 PELO LINC00674 RIMS4 ALPP SGO1 DNAAF19 LY6D CYP17A1 STPG4
CTXN2 WASHC2FP RP5-1065J22.4 RP11-506B6.7 RP11-206L10.8 STRIP1 TMEM200C MED6 RP11-50E11.2 PTCHD3P1 SENP8 PIGBOS1 KCNJ13 GPR61 CH17-270A2.2 FBXL13 MPI PRR34 AGT IMP3 SLC30A5 TIRAP AP000304.12 BCAR3 HSPA14
APOA1 RP4-614O4.11 CTNNA2 SMURF2P1 CHRNA5 CCDC150P1 OR7E12P NUDT22 MECR RP11-453E17.3 RP11-100G15.12 TMEM231 SMIM26 BMS1P2 NR2E3 AQP11 RP11-17M15.2 ESRRA RP11-111F5.5 PMM2 CTD-2331H12.8 RP11-343C2.9 RPS10P14 RP11-340E6.1 SLC25A1
